Organism: Homo sapiens
Source: Probes & Drugs

Targets (5):
- PTGS1 (prostaglandin-endoperoxide synthase 1): biochemical pActivity 4.67
- ADORA3 (adenosine A3 receptor): biochemical pActivity 7.28
- CHRM2 (cholinergic receptor muscarinic 2): biochemical pActivity 4.93
- KCNH2 (potassium voltage-gated channel subfamily H member 2): biochemical pActivity 4.64
- ACHE (acetylcholinesterase (Yt blood group)): biochemical pActivity 5.17

Compound: REPIRINAST
